Organism: Mus musculus
Source: Mouse Genome Informatics, Mammalian Phenotype annotations of single-gene genotypes

Genes whose perturbation gives this phenotype (3):
- Cluh (clustered mitochondria homolog): Cluh<em1(IMPC)Ccpcz>/Cluh<+>
- Spink6 (serine peptidase inhibitor, Kazal type 6): Spink6<em1(IMPC)Ccpcz>/Spink6<em1(IMPC)Ccpcz>
- Tmprss6 (transmembrane serine protease 6): Tmprss6<tm1b(EUCOMM)Wtsi>/Tmprss6<tm1b(EUCOMM)Wtsi>

Phenotype: increased Ly6C-positive mature NK cell number
increase in the number of mature NK cells expressing the memory marker Ly6C
Identifier: MP:0013676
Parent terms: is a increased mature NK cell number; is a abnormal Ly6C-positive mature NK cell number
